HBS1L
Homo sapiens, miEAA, miRTarBase mature

microRNAs (45):
- hsa-miR-10a-3p
- hsa-miR-1249-5p
- hsa-miR-125b-5p
- hsa-miR-129-5p
- hsa-miR-130b-5p
- hsa-miR-1343-5p
- hsa-miR-149-3p
- hsa-miR-190a-5p
- hsa-miR-190b-5p
- hsa-miR-197-3p
- hsa-miR-2110
- hsa-miR-218-5p
- hsa-miR-26a-2-3p
- hsa-miR-3126-5p
- hsa-miR-3140-3p
- hsa-miR-3150a-3p
- hsa-miR-3175
- hsa-miR-32-5p
- hsa-miR-33a-5p
- hsa-miR-33b-5p
- hsa-miR-3680-3p
- hsa-miR-4260
- hsa-miR-450a-2-3p
- hsa-miR-450b-5p
- hsa-miR-4728-5p
- hsa-miR-4748
- hsa-miR-5003-3p
- hsa-miR-507
- hsa-miR-526b-5p
- hsa-miR-557
- hsa-miR-5572
- hsa-miR-5587-5p
- hsa-miR-6740-5p
- hsa-miR-6763-5p
- hsa-miR-6785-5p
- hsa-miR-6797-5p
- hsa-miR-6810-5p
- hsa-miR-6825-5p
- hsa-miR-6844
- hsa-miR-6857-5p
- hsa-miR-6875-5p
- hsa-miR-6883-5p
- hsa-miR-6885-3p
- hsa-miR-7845-5p
- hsa-miR-939-5p
